GO term: positive regulation of nucleocytoplasmic transport
Species: Drosophila melanogaster
Database: Gene Ontology annotations
Description: Any process that activates or increases the frequency, rate or extent of the directed movement of substances between the nucleus and the cytoplasm.
Identifier: GO:0046824
Synonyms: up regulation of nucleocytoplasmic transport; up-regulation of nucleocytoplasmic transport; upregulation of nucleocytoplasmic transport
Parent terms: is a positive regulation of intracellular transport; is a regulation of nucleocytoplasmic transport
Regulates: positively regulates nucleocytoplasmic transport
Child terms with annotated genes: positive regulation of protein import into nucleus (4); positive regulation of protein export from nucleus (2); positive regulation of RNA export from nucleus (2)
Aspect: biological process
Evidence codes: IMP mutant phenotype

Genes annotated directly (1):
- fu (fused): involved in, IMP (part of smoothened signaling pathway) PMID:10862750; IMP (has input ci; part of smoothened signaling pathway) PMID:11090136

Further genes annotated to more specific terms (8):
- rempA (reduced mechanoreceptor potential A)
- Abl (Abl tyrosine kinase)
- RanBPM (Ran-binding protein M)
- Nup154 (Nucleoporin 154kD)
- Klp64D (Kinesin-like protein at 64D)
- p53 (p53)
- swm (second mitotic wave missing)
- U2af50 (U2 small nuclear riboprotein auxiliary factor 50)
